MutSbeta complex
Macaca mulatta, Gene Ontology annotations

A heterodimer involved in binding to and correcting insertion/deletion mutations. In human the complex consists of two subunits, MSH2 and MSH3.

Identifier: GO:0032302
Synonyms: MSH2/MSH3 complex
Parent terms: is a mismatch repair complex; is a nuclear protein-containing complex
Aspect: cellular component
Evidence codes: IEA electronic annotation

Genes annotated directly (2):
- MSH3 (mutS homolog 3): part of, IEA
- MSH2 (mutS homolog 2): part of, IEA
